GO term: relaxation of skeletal muscle
Species: Mus musculus
Database: Gene Ontology annotations
Description: A process in which the extent of skeletal muscle tissue contraction is reduced. Muscle relaxation involves the removal of calcium from the cytoplasm to the sarcoplasmic reticulum lumen through the action of Ca2+ ATPases.
Identifier: GO:0090076
Parent terms: is a relaxation of muscle
Aspect: biological process
Evidence codes: IBA biological aspect of ancestor; IEA electronic annotation; IMP mutant phenotype; ISO sequence orthology

Genes annotated directly (3):
- Atp2a1 (ATPase, Ca++ transporting, cardiac muscle, fast twitch 1): involved in, IEA; ISO
- Kbtbd13 (kelch repeat and BTB (POZ) domain containing 13): acts upstream of or within, IMP PMID:31671076; ISO PMID:31671076 | involved in, IBA
- Kcnj2 (potassium inwardly-rectifying channel, subfamily J, member 2): involved in, IEA; ISO
